Organism: Homo sapiens
Source: Enrichr library lncHUB lncRNA Co-Expression
Set type: genes whose expression correlates most with the named gene across public RNA-seq samples
Resource: https://amp.pharm.mssm.edu/lnchub/

Genes (100):
RTN1, DNAJC6, GRIN2B, GRM3, PRKAR1B, KCNJ4, SCN2A, PRRT1, KCNV1, MCHR2, SEPTIN5, SLC4A10, ADAM11, DNM1, HTR2A, DLG4, RGS7BP, DIRAS2, TTC9B, TBR1, GRM2, MAP1A, NCDN, CABP1, SYN2,
MYT1L, KCNA2, KCNS2, CREG2, GABRA4, HIPK4, PRRT2, SNAP25, SCN2B, SNCB, UNC13A, SNAP91, CNKSR2, JPH3, CAMK2A, CCK, NRGN, ELMOD1, KIAA0513, SCN8A, CAMKV, STX1A, SYT16, TPPP, SYN1,
CHD5, PHF24, FRMPD4, SVOP, BSN, SMIM43, CELF5, FBXL16, CALM3, CYP46A1, RAB6B, CHN1, RAB3A, C11orf87, KCNC1, NAPB, PTPN5, SLC6A7, ATP2B2, KIF5A, CACNG8, TMEM271, TAFA1, ATP6V1G2, PACSIN1,
RBFOX1, SULT4A1, DDN, AK5, OR14I1, SLC12A5, CA11, VSNL1, STX1B, SH3GL2, NEUROD6, GRIN1, RFPL1, HTR5A, HPCAL4, PHYHIP, MAST3, ERC2, CACNG3, KCNJ9, RIMS3, PNMA8C, ABCC8, SLC17A7, PRKCG

Gene set: LINC01654
